Gene list: Motor Cortex-cluster-VIP+ HSPB6+ Layer 1-3 GABAergic Neuron
Species: Homo sapiens
Database: Enrichr library Azimuth 2023
Set type: marker genes of a cell type
Resource: https://azimuth.hubmapconsortium.org/

Genes (9):
- CNTN5 (contactin 5)
- HSPB6 (heat shock protein family B (small) member 6)
- KCNQ5 (potassium voltage-gated channel subfamily Q member 5)
- NPAS3 (neuronal PAS domain protein 3)
- PTHLH (parathyroid hormone like hormone)
- SEMA6D (semaphorin 6D)
- SHISA8 (shisa family member 8)
- TAC3 (tachykinin precursor 3)
- VIP (vasoactive intestinal peptide)
